Micromelia
Homo sapiens, Enrichr library DisGeNET

Set type: genes associated with a disease
Resource: https://www.disgenet.org

Genes (89):
FZD2, SMC1A, IFT140, DYNC2H1, COL9A1, CRTAP, CDKN1C, WDR35, LIFR, NBAS, GDF5, ANTXR2, CUL7, CD96, HSPG2, ACP5, B3GALT6, PDE4D, COL2A1, DDRGK1, COMP, DYNC2I2, FGFR3, RNU4ATAC, IFT80,
COL11A2, GLI1, DVL3, DVL1, HHAT, DYNC2I1, ALPL, DYM, SLC26A2, RAD21, KIF22, EVC2, FLNB, PAM16, TCTN3, INPPL1, CILK1, COL9A3, MATN3, SHOX, DHCR7, PHGDH, NIPBL, CEP120, OBSL1,
SMC3, IDH2, IFT172, ACAN, DONSON, IHH, BMPR1B, WNT7A, FN1, IDH1, ADAMTS2, EXT1, DDR2, FLNA, GPC6, CCDC8, SERPINH1, RMRP, KMT2A, SLC35D1, LBR, TTC21B, ACTB, EXT2, WNT5A,
SETD5, TRPV4, WDR19, DYNC2LI1, B3GLCT, COL11A1, HDAC8, EVC, PTH1R, PRKAR1A, COL9A2, PCNT, TRIP11, KIAA0586
